Organism: Homo sapiens
Source: miEAA, NPInter mature

microRNAs (70):
- hsa-miR-10a-3p
- hsa-miR-1237-3p
- hsa-miR-124-3p
- hsa-miR-1252-5p
- hsa-miR-128-3p
- hsa-miR-1284
- hsa-miR-1299
- hsa-miR-130a-3p
- hsa-miR-136-3p
- hsa-miR-144-3p
- hsa-miR-145-3p
- hsa-miR-183-3p
- hsa-miR-1911-3p
- hsa-miR-193b-3p
- hsa-miR-200a-3p
- hsa-miR-200b-3p
- hsa-miR-203a-3p
- hsa-miR-2278
- hsa-miR-23a-3p
- hsa-miR-23b-3p
- hsa-miR-26a-1-3p
- hsa-miR-26a-2-3p
- hsa-miR-27a-3p
- hsa-miR-27b-3p
- hsa-miR-29a-3p
- hsa-miR-29b-2-5p
- hsa-miR-29c-3p
- hsa-miR-302a-3p
- hsa-miR-302b-3p
- hsa-miR-302c-3p
- hsa-miR-302d-3p
- hsa-miR-302e
- hsa-miR-31-3p
- hsa-miR-3133
- hsa-miR-3163
- hsa-miR-340-3p
- hsa-miR-369-3p
- hsa-miR-372-3p
- hsa-miR-373-3p
- hsa-miR-374b-3p
- hsa-miR-383-5p
- hsa-miR-410-3p
- hsa-miR-425-3p
- hsa-miR-4311
- hsa-miR-452-3p
- hsa-miR-509-3-5p
- hsa-miR-511-5p
- hsa-miR-520a-3p
- hsa-miR-520b-3p
- hsa-miR-520c-3p
- hsa-miR-520d-3p
- hsa-miR-520e-3p
- hsa-miR-520f-3p
- hsa-miR-542-3p
- hsa-miR-543
- hsa-miR-556-3p
- hsa-miR-562
- hsa-miR-567
- hsa-miR-573
- hsa-miR-582-3p
- hsa-miR-589-3p
- hsa-miR-593-3p
- hsa-miR-599
- hsa-miR-600
- hsa-miR-609
- hsa-miR-628-3p
- hsa-miR-630
- hsa-miR-641
- hsa-miR-653-5p
- hsa-miR-873-5p

microRNA set: ST6GALNAC3
